# platelet-derived growth factor signaling pathway

Organism: Homo sapiens
Source: Rat Genome Database Pathway Ontology annotations
Evidence codes: EXP inferred from experiment; ISO sequence orthology

The PDGF signaling pathway plays an important role in the regulation of cell growth and survival.

Genes annotated directly (1):
- JAK2 (Janus kinase 2): EXP from PID; ISO PMID:15948243

Genes annotated directly: EXP from PID (138):
ABI1 ABL1 ACTA2 ACTN4 ACTR2 ACTR3 AFDN ARAP1 ARHGAP35 ARHGDIA ARPC1B ARPC2 ARPC3 ARPC4 ARPC5 BAIAP2 BCAR1 BLK BRAF BRK1 CAV1 CAV3 CBL CRK CRKL
CSK CSNK2A1 CTTN CYFIP2 DNM2 DOCK4 DOK1 EIF2AK2 ELK1 EPS8 FGR FOS FYN GAB1 GRB10 GRB2 HCK HRAS IFNG IQGAP1 ITGAV ITGB3 JAK1 JUN JUND
KSR1 LCK LRP1 LYN MAP2K1 MAP2K2 MAP2K4 MAP2K7 MAPK1 MAPK10 MAPK3 MAPK8 MAPK9 MYC MYOCD NCK1 NCK2 NCKAP1 NHERF1 NHERF2 NRAS PAG1 PAK1 PDGFA PDGFB
PDGFC PDGFD PDGFRA PDGFRB PIK3CA PIK3CB PIK3CD PIK3CG PIK3R1 PIK3R2 PIK3R3 PIK3R5 PIK3R6 PIN1 PLA2G4A PLCG1 PPP2CA PPP2R1A PPP2R2B PRKCA PRKCD PRKCE PTEN PTPN1 PTPN11
PTPRJ RAB4A RAB5A RAC1 RAF1 RAP1A RAP1B RAPGEF1 RASA1 RHOA RPS6KA3 S1PR1 SFN SHB SHC1 SHF SIPA1 SLA SOS1 SPHK1 SRC SRF STAT1 STAT3 STAT5A
STAT5B TAGLN USP6NL VAV2 WASF2 WASL YES1 YWHAB YWHAE YWHAG YWHAH YWHAQ YWHAZ

Identifier: PW:0000297
Parent terms: is a growth factor signaling pathway; is a signaling pathway pertinent to development
